phosphopyruvate hydratase complex
Xenopus laevis, Gene Ontology annotations

A multimeric enzyme complex, usually a dimer or an octamer, that catalyzes the conversion of 2-phospho-D-glycerate to phosphoenolpyruvate and water.

Identifier: GO:0000015
Synonyms: enolase complex
Parent terms: is a catalytic complex; part of cytosol
Aspect: cellular component
Evidence codes: IEA electronic annotation

Genes annotated directly: part of, IEA (4):
- eno1.L (enolase 1 L homeolog)
- eno1.S (enolase 1 S homeolog)
- eno3.L (enolase 3 (beta, muscle) L homeolog)
- eno4.L (enolase 4 L homeolog)
